Organism: Homo sapiens
Source: Alliance of Genome Resources disease annotations
Evidence codes: IAGP association of genotype and phenotype; IEA electronic annotation

Associated genes (1):
- FAM161A (FAM161 centrosomal protein A): implicated via orthology, IEA based on Fam161a (Mmu) | implicated, IAGP

Disease: retinitis pigmentosa 28
A retinitis pigmentosa that has material basis in mutation in the FAM161A gene on chromosome 2p15.
Identifier: DOID:0110365
Synonyms: FAM161A-related condition; FAM161A-RELATED DISORDERS; retinitis pigmentosa type 28; RP28
Parent terms: is a autosomal recessive disease; is a retinitis pigmentosa
